Organism: Homo sapiens
Source: Human Phenotype Ontology gene annotations

Genes with this phenotype in their diseases (3):
- GDF3 (growth differentiation factor 3): Isolated Klippel-Feil syndrome (ORPHA:2345, occasional)
- GDF6 (growth differentiation factor 6): Isolated Klippel-Feil syndrome (ORPHA:2345, occasional)
- MEOX1 (mesenchyme homeobox 1): Isolated Klippel-Feil syndrome (ORPHA:2345, occasional)

Further genes annotated to more specific terms (32):
- LARGE1 (LARGE xylosyl- and glucuronyltransferase 1)
- CHD7 (chromodomain helicase DNA binding protein 7)
- CCDC141 (coiled-coil domain containing 141)
- DUSP6 (dual specificity phosphatase 6)
- RAD51 (RAD51 recombinase)
- HESX1 (HESX homeobox 1)
- HS6ST1 (heparan sulfate 6-O-sulfotransferase 1)
- SVBP (small vasohibin binding protein)
- FLRT3 (fibronectin leucine rich transmembrane protein 3)
- FGFR1 (fibroblast growth factor receptor 1)
- ANOS1 (anosmin 1)
- DNAL4 (dynein axonemal light chain 4)
- TACR3 (tachykinin receptor 3)
- IL17RD (interleukin 17 receptor D)
- TMEM147 (transmembrane protein 147)
- FEZF1 (FEZ family zinc finger 1)
- FGF8 (fibroblast growth factor 8)
- KNL1 (kinetochore scaffold 1)
- NTN1 (netrin 1)
- WDR11 (WD repeat domain 11)
- CEP152 (centrosomal protein 152)
- CDH2 (cadherin 2)
- NDNF (neuron derived neurotrophic factor)
- ROBO1 (roundabout guidance receptor 1)
- FGF17 (fibroblast growth factor 17)
- EMX2 (empty spiracles homeobox 2)
- DCC (DCC netrin 1 receptor)
- PROK2 (prokineticin 2)
- SPRY4 (sprouty RTK signaling antagonist 4)
- SEMA3A (semaphorin 3A)
- PROKR2 (prokineticin receptor 2)
- SOX10 (SRY-box transcription factor 10)

Phenotype: Synkinesis
Unintentional movement in one area of the body produced during intentional movement of another area of the body.
Identifier: HP:0034980
Parent terms: is a Abnormality of movement
Child terms with annotated genes: Bimanual synkinesia (33)
